octachlorostyrene
Homo sapiens, Harmonizome dataset CTD Gene-Chemical Interactions

An organochlorine compound that has formula C8Cl8. (Chemical Entities of Biological Interest Ontology, CHEBI_81542)

Link: http://ctdbase.org/detail.go?type=chem&acc=C014138
Set type: chemical
Association: gene-chemical associations by manual literature curation
Measurement: association by literature curation

Genes (7):
- AHR (aryl hydrocarbon receptor)
- CASP3 (caspase 3)
- CYP1A1 (cytochrome P450 family 1 subfamily A member 1)
- CYP1A2 (cytochrome P450 family 1 subfamily A member 2)
- NFKB1 (nuclear factor kappa B subunit 1)
- NR1I3 (nuclear receptor subfamily 1 group I member 3)
- SULT1A1 (sulfotransferase family 1A member 1)
